# increased chemical nociceptive threshold

Organism: Rattus norvegicus
Source: Rat Genome Database, Mammalian Phenotype annotations

a greater than average concentration at which chemically induced pain sensation is first detectable

Genes whose perturbation gives this phenotype (1):
- Scn9a (sodium voltage-gated channel alpha subunit 9): PMID:31550995

Identifier: MP:0008531
Synonyms: chemical hypoalgesia
Parent terms: is a abnormal chemical nociception; is a hypoalgesia
